THY1 (Homo sapiens): relations recorded in curated interaction databases

THY1 interacts with APP (IntAct) [PMID 32814053]; ATP6V1E1 (BioGRID) [PMID 22939629]; ATXN1L (BioGRID) [PMID 16713569]; ATXN7 (IntAct/BioGRID) [PMID 21078624]; CCR8 (IntAct/BioGRID) [PMID 28298427]; CFTR (IntAct) [PMID 29924966]; CLK1 (BioGRID) [PMID 26167880]; CTBP1 (IntAct) [PMID 31041561]; CTTN (BioGRID) [PMID 22939629]; CYB5B (BioGRID) [PMID 31536960]; DDR1 (IntAct) [PMID 22057045]; FAP (BioGRID) [PMID 26209915]; FYN (BioGRID/HPRD) [PMID 1351058]; GHITM (BioGRID) [PMID 33961781]; GPAA1 (BioGRID) [PMID 33961781]; HTR6 (IntAct/BioGRID) [PMID 28298427]; HTT (IntAct) [PMID 17500595]; ITGAM (HPRD) [PMID 15004192]; ITGAV (HPRD) [PMID 15897908]; ITGB3 (HPRD) [PMID 15897908]; L1TD1 (IntAct) [PMID 25702638]; LCK (BioGRID/HPRD) [PMID 1351058]; MAPT (IntAct) [PMID 35063084]; MFN2 (BioGRID) [PMID 33961781]; MPLKIP (BioGRID) [PMID 22939629].
THY1 interacts with MRPL53 (BioGRID) [PMID 22939629]; MYC (BioGRID) [PMID 35013218]; NNT (BioGRID) [PMID 22939629]; PIGK (BioGRID) [PMID 33961781]; PIGS (BioGRID) [PMID 33961781]; PIGT (BioGRID) [PMID 33961781]; PIGU (BioGRID) [PMID 33961781]; SARNP (BioGRID) [PMID 22939629]; SCO2 (BioGRID) [PMID 22939629]; SNRPC (BioGRID) [PMID 22939629]; STEAP3 (BioGRID) [PMID 33961781]; SUGP1 (BioGRID) [PMID 22939629]; SYNJ2BP (BioGRID) [PMID 31536960]; TEX101 (IntAct/BioGRID) [PMID 30097533]; TFAP2A (IntAct) [PMID 24835590]; TGOLN2 (BioGRID) [PMID 35696571]; TIAL1 (BioGRID) [PMID 22939629]; TIMM44 (BioGRID) [PMID 22939629]; TOMM22 (BioGRID) [PMID 31536960]; TRIM67 (BioGRID) [PMID 36215168]; UBAP2 (BioGRID) [PMID 22939629]; UBE2I (BioGRID) [PMID 22939629]; UBE4B (BioGRID) [PMID 22939629]; UBL4A (BioGRID) [PMID 22939629]; VDAC3 (BioGRID) [PMID 22939629].
THY1 interacts with ZBTB18 (IntAct) [PMID 35800763]; ZFR (BioGRID) [PMID 22939629].